GeneRIF Biological Term Annotations
Organism: Homo sapiens
Source: Harmonizome
Statements describing functions of genes distilled from biomedical publications

KRAS, TSHR (t620i)
ANGPT2, ZIC3 (intraretinal)
ERBB2, PDCD6IP, SRSF2 (p95)
MAP2K5, MIR330 (mir3303p)
ACTA1, PIK3CG, PLA2G4A (sakazakii)
MIR190A, MIR200B, MIR93 (mirna93)
CDH1, F2RL3, IL6, P2RX7, TLR9 (postinfectious)
SLC13A2, VDR (hypocitraturia; A lower than normal concentration of citrate(3-) in the urine. (Human Phenotype Ontology, HP_0012405))
NR1H2, SCD5 (to901317)
IFNG, MTOR, STAT3 (pystat3)
MIR10B, MIR21 (mir2110b)
CD40LG, TNF (seap)
CFTR, INS, RHOA, VAV2 (pili; A proteinaceous hair-like appendage on the surface of bacteria ranging from 2-8 nm in diameter. (Gene Ontology, GO_0009289))
CCL3L1, CCL4L2, DPYD (posed)
IGF1R, MTOR, PTK2 (tae226)
ACTG1, BDNF, KCNE1, KCNE3, SLC6A4 (tinnitus; Tinnitus is an auditory perception that can be described as the experience of sound, in the ear or in the head, in the absence of external acoustic stimulation. (Human Phenotype Ontology, HP_0000360))
NFKB1, PRKCZ, SQSTM1 (p62associated)
BACE1, BACE2, MKI67, PCNA (vacuolated)
BCL10, DUSP1, TIMP1 (overnutrition; Updated outdated UMLS CUI. (Human Disease Ontology, DOID_654))
EN2, MEF2C, TARDBP (stereotypic)
AMH, INSL3 (oligomenorrhea; Infrequent menses (less than 6 per year or more than 35 days between cycles). (Human Phenotype Ontology, HP_0000876))
COMT, DBH (paranoia; A persecutory delusion of supposed hostility of others. (Human Phenotype Ontology, HP_0011999))
ARX, CHIT1, DRD4, FOXL2, NSDHL, TYMP (dup)
EGF, MC1R (freckles; Disorders of increased melanin pigmentation that develop without preceding inflammatory disease. (Experimental Factor Ontology, EFO_0003963))
LAMA2, POMK (merosin)
BCL10, CCND3, TKTL1 (adnexa)
HLA-B, NEWENTRY (onychomycosis; A fungal infection of the toenails or fingernails that tends to cause the nails to thicken, discolor, disfigure, and split. (Human Phenotype Ontology, HP_0012203))
MIR24-1, MIR27A, MXI1 (mir27a3p)
APP, COMT (apathy; Lack of emotion or emotional expression; a disorder of motivation that persists over time. (Human Phenotype Ontology, HP_0000741))
SULT1A1, SULT1A3 (ppst)
